Organism: Homo sapiens
Source: Enrichr library Rummagene transcription factors
Set type: gene sets mined from supplementary tables of open-access papers
Resource: https://rummagene.com/

Genes (11):
- CREB1 (cAMP responsive element binding protein 1)
- ELF1 (E74 like ETS transcription factor 1)
- FOSL1 (FOS like 1, AP-1 transcription factor subunit)
- HCFC1 (host cell factor C1)
- JUND (JunD proto-oncogene, AP-1 transcription factor subunit)
- NCOR1 (nuclear receptor corepressor 1)
- PAX5 (paired box 5)
- SMARCA4 (SWI/SNF related BAF chromatin remodeling complex subunit ATPase 4)
- SRF (serum response factor)
- TCF12 (transcription factor 12)
- ZNF143 (zinc finger protein 143)

Set: PMC7426400-Data Sheet 1.docx-7-ATF2 ATF2
Study: PMC7426400
